Organism: Homo sapiens
Source: Rat Genome Database disease ontology annotations
Evidence codes: IAGP association of genotype and phenotype

Genes annotated directly (1):
- HLA-DPB1 (major histocompatibility complex, class II, DP beta 1): susceptibility, IAGP PMID:19165231

Disease: Pulmonary Hypertension, Chronic Thromboembolic, without Deep Vein Thrombosis
Identifier: DOID:9006788
Parent terms: is a pulmonary hypertension; is a pulmonary embolism
